Organism: Homo sapiens
Source: ChEA3 tissue library, breast
Content: genes co-expressed with the factor in samples of this tissue

Co-expressed genes (300):
RP11-68D16.1, COX6CP6, RP11-562I5.2, TP53TG3B, OOSP1P2, RP11-58C22.1, UBBP5, RPS6P8, DEFB126, AP003385.2, CTD-3107M8.2, ATP5PO, TMEM60, AL008723.1, OR11H1, RP11-82O2.2, AC119403.1, OR52A5, RP11-662I13.1, RP11-275N1.3, ETF1P3, RP11-31K23.1, RP11-459D20.1, OR10AE3P, MT1DP,
TRIM60P13, RP1-172N19.3, RP13-157F18.2, CTD-2314B22.2, RP11-757C15.4, SPATA8, RP11-485B17.3, RP1-172I22.1, RP5-1108M17.5, MDH1, RP11-1277H1.3, HNF4GP1, AK3P2, FAM177A1P1, MTCO1P43, RP3-477M7.6, NDUFC1, AJ239318.1, PGBD4P2, TXNP3, CTD-2514C3.1, FRG2IP, RP11-296C13.1, RP11-576N17.4, NMNAT1P2,
RP11-521P1.1, RP11-115A15.2, RP11-572P18.2, C2orf76, RPIAP1, NOP10, TVP23BP2, KCNK18, ATP5PF, TRAPPC2P2, RPL32P28, ARL14EP, RP11-577H5.1, EIF4E2P2, RP11-307I2.1, PRDX6, SMIM30, RP11-111N20.4, GS1-54N10.1, OR11H2, AC093698.4, IMMP1LP3, SCOC, NEK2P2, MRPL32P1,
PRR23B, DMAC1P1, NDUFA12, KRTAP19-5, RP5-892F13.2, LARP7P1, ACTR3BP6, VDAC3, RP1-21P18.1, RP11-568J23.7, MED14P1, FAM114A2, GNG5P5, RP5-972B16.2, GNPAT, MKKS, B3GALNT2P1, TERF1P2, RP11-40C6.2, HIGD1A, VPS29, SHLD2P3, MTND4LP26, RP4-552O12.1, RP11-486M3.3,
COPS4, EIF3M, PMS2P1, RP11-175G14.2, KRTAP13-1, ACP1, RP5-905H7.4, RP11-226P1.1, BOLA3P1, POLR2G, RPL21P106, PDCL2P1, PFDN1, LL22NC03-24A12.8, TMIGD1, RP11-175B9.3, FARSB, THYN1, RP3-363L9.1, ARV1, SDHD, RP11-303G3.9, FAT1P1, AC010468.3, SUCLG1,
AC019070.1, SARNP, RBM22P4, MTND4P11, RP11-420J11.1, SNX2, RWDD3, ABRACL, SHLD2P1, LINC03052, MGST2, SF3B6, GHITM, AC007383.6, ACTR6, RP11-217O12.1, RP11-428I12.1, RP11-849F2.7, SAR1AP4, ADORA2BP1, COPS8, RP5-1092L12.2, BABAM2, AIMP1, EXOSC8,
OR9R1P, RP11-715F10.6, AZI2, SKP1, PEX3, PRIMPOL, TRAV11, RP11-95P2.4, KYAT3, ACYP1, MRPL40, RP1-136J15.1, GON7, PPIAP27, MRPL16, NDUFB3, RPS12P10, NTMT2, NAA20, ARPC3, DYNLT1, RPL26L1, RAB28, TMEM126A, DPCD,
RNF14, TIMM17A, OR5E1P, NDUFA1, COX6CP14, DAD1, GPRC6A, MBIP, LGALS16, SDHB, LTA4H, ATG4C, TPRKB, ZC3HC1, VN1R93P, MRPS9, PCMT1, C11orf58, OR51Q1, BRWD1P2, SUCLG2, HMGN1P9, RPF2P2, MTND2P24, PMS2P4,
RP11-463D19.2, RP11-215A19.2, JKAMP, MORN2, MTX2, TMEM128, SDHDP2, HIGD1AP10, MTATP6P20, MAT2B, MRPL39, CCDC51, NDUFS4, KBTBD3, RPL7P38, VAMP8, CHCHD4, TMEM14C, ATRAID, MED7, DPRXP5, PCNP, UBA3, PRDX3, AL590762.6,
NDUFS2, COPZ1, GPR32P1, HPF1, MIX23P5, HDAC3, AC016700.6, ATP5F1C, TDP2, THAP1, CKLF, NAE1, RPA1, SLC25A12, HADHB, CCDC28A, RP11-429A20.2, EIF3I, TBCE, AC136612.1, FH, STN1, YAE1, CNTNAP3P5, DCLRE1A,
MRPL13, ELOCP18, COX7A2L, RNASEH1P2, RPL37P25, C9orf43, EFCAB7, RP11-286H14.2, OSGEPL1, BLVRA, ANAPC13, PARK7, DCK, TFB2M, AC005077.7, TMEM14A, TRGJP, DEFB109D, DPY30, NCOR1P1, RP11-361F15.5, UBE2B, BANF1, PSMA2, DLD,
PJVK, RP11-708H21.1, UBLCP1, LAMTOR3, RAB28P4, PDHA1, MRPL21, PSMG2, CDC26, HMGN4, KRT18P66, POMP, METTL4, LYPLAL1, HMGN3, PSMA1, MRPL24, RP11-146F11.4, DPH5, MZT1, PRPS1L1, TMEM256, MT-CO2, APTX, RP11-70F11.2

Transcription factor: HESX1 (HESX homeobox 1)
